CCK81_LARGE_INTESTINE
Homo sapiens, Harmonizome dataset CCLE Cell Line Proteomics

Colon Adenocarcinoma cell line (Cancer Cell Line Encyclopedia)

Link: https://depmap.org/portal/cell_line/CCK81_LARGE_INTESTINE
Set type: cell line
Association: gene-cell line associations by differential expression of genes across cell lines
Measurement: protein expression by mass spectrometry

Genes (355):
NUP85, JMY, NKAPD1, NXT1, PRODH, ASF1A, TMCO1, COL7A1, C18ORF21, NSUN7, PXDN, EHMT2, TRAF2, C4A, PIK3C3, KIRREL1, PDK1, GEMIN4, GNAQ, CCDC32, NUDT9, MAP4K5, SUGP2, PRPF39, ERMP1,
MBNL2, NAGK, RINT1, DCAKD, NIF3L1, RASSF5, TSC22D3, FILIP1L, SNX33, ETFA, TELO2, ARFRP1, NPM1, AHNAK2, POLR2E, RNLS, XPO4, SMPD4, OGDHL, OSGEP, CCDC9B, MTCH2, TTC1, CNKSR2, ZBTB9,
SMDT1, EFCAB14, UGDH, PNISR, ATP12A, MYH7B, RTN3, NACC1, PKHD1L1, SLC25A22, PPP2R5D, SECISBP2L, MEPCE, CUEDC1, IKZF3, VPS33A, PSMB5, NIP7, TNFAIP3, UBE4B, RND3, TRAF3IP3, UQCC1, MINDY1, PCMT1,
HSP90AA1, DNTTIP2, MORC2, CLASP2, CEBPA, PAXX, DDRGK1, MYH2, QPCTL, RRAS, MORF4L1, MPHOSPH6, SMCHD1, HLA-A, MOCOS, EIF2B1, BST2, DPYSL5, ZNF444, EIF3H, SCO1, LDLRAP1, CAPZB, MID1IP1, PBLD,
P4HA1, UBA2, ESYT1, PML, FMR1, CEBPB, NAT10, UBASH3B, PIK3C2B, APAF1, ATP5MC2, UGT1A6, SKA1, TANGO2, DKK1, CASC3, RPL22, ZNF532, PLEK2, KIF14, LETMD1, DSG3, PLCG1, CRTAP, GET1,
RBM23, SLC25A20, DHX33, MNT, SDK1, CLCN7, MAN2B2, TRIM16, LCMT1, PRPF18, USP19, DYNLL1, EIF4G2, ORC5, TMEM192, FYTTD1, NME7, AXL, SHCBP1, ATP2B4, DYSF, DAD1, RAD54L2, PTDSS2, FLAD1,
CNTN1, RAP1B, C3, PRPS1, IKZF2, KIF5A, ABHD17B, DPYSL4, MGAT1, PNPT1, RETREG3, PCDHGB2, STRN4, AHCTF1, RPL27, RTN4R, PAK1IP1, PLS3, TAF1C, MID2, PKM, MMP14, SF3A1, PDLIM4, PHF20,
PSD3, POLA1, STK32C, NR3C2, PLPBP, TFEB, CLIP1, PLD1, RPS6KA4, ZNF593, SLC39A1, ME3, PRDX2, GGPS1, PNPLA8, RALB, EIF5A2, GDAP1, FLNB, TBC1D10B, MUC1, TSPAN8, HBP1, ITGB6, ITGA4,
TOR3A, LRCH2, CDKN1A, PRNP, CSNK2A2, CCDC85B, MRPL4, RMDN3, SH3BGRL3, IGF2BP1, PARP9, ZC3H11A, YWHAE, ZFC3H1, FYRD1, RAB12, DHPS, SLMAP, PRIM1, PIEZO2, BTBD2, RHOB, MYEF2, POLR1B, CREB1,
PNPLA6, LARS1, CEACAM6, TRIP10, SPTBN1, ACAD9, SKIC3, N4BP2, POLR3F, KRT1, GBE1, MAGEB2, PMS2, TMEM214, CYB561, NCOA7, ADIPOR1, OARD1, MOCS2, AMPD2, WDR5, BYSL, SLC27A1, GEMIN2, TASOR2,
TBC1D23, FASN, FABP5, UTP25, CAB39, ALB, PSMG4, TM7SF2, ELAVL1, H2BC14, WASHC4, RO60, RANGAP1, PPM1F, SCAF4, LRP4, DHCR24, STX8, PPP1R2, MED11, SP110, THEM6, AP2A2, SUCLG2, CD81,
POLG, HSPD1, PAPOLA, PARP2, COLGALT1, NAPA, BUD23, MRPL20, RANGRF, SLU7, G3BP2, HSPA8, MCU, MPHOSPH8, AHNAK, UBE2C, GTF2H2, TNPO3, MFN1, HNRNPA1, LSS, C6orf89, WDR20, AASDHPPT, FCHSD2,
DDX24, TICAM2, EBAG9, KANK1, BLMH, ADI1, SIRT6, CDC123, CA5B, BIN2, BGN, VPS11, RAB11FIP5, DAAM1, GYG1, PI4KA, ATP6V1B1, IPO9, HDAC2, MAPRE2, SMARCE1, IFIT1, SLC49A4, LLPH, CAPN1,
RMC1, NOL9, EPPK1, DTX3L, TTI2, SYK, LYRM4, XRCC1, HNRNPC, OTUD4, RAB31, GTF2F1, ACBD3, ZNF638, ECHDC3, CYB5B, FN1, CCDC51, DNAJC1, WDFY1, CRABP1, TYW1, AP1M1, IFT38, VAV2,
AP4B1, SPC25, PLD3, KPTN, POLE2
